Organism: Homo sapiens
Source: Enrichr library Rummagene kinases
Set type: gene sets mined from supplementary tables of open-access papers
Resource: https://rummagene.com/

Genes (103):
- TNFRSF9 (TNF receptor superfamily member 9)
- TLR6 (toll like receptor 6)
- DAPK2 (death associated protein kinase 2)
- C5AR2 (complement C5a receptor 2)
- CSF2RB (colony stimulating factor 2 receptor subunit beta)
- GMIP (GEM interacting protein)
- TNFRSF10A (TNF receptor superfamily member 10a)
- ABHD2 (abhydrolase domain containing 2, acylglycerol lipase)
- SORL1 (sortilin related receptor 1)
- RAB5B (RAB5B, member RAS oncogene family)
- KDM4B (lysine demethylase 4B)
- ZSWIM8 (zinc finger SWIM-type containing 8)
- CCNJL (cyclin J like)
- AREL1 (apoptosis resistant E3 ubiquitin protein ligase 1)
- SVIL (supervillin)
- CREB5 (cAMP responsive element binding protein 5)
- MBP (myelin basic protein)
- LRP10 (LDL receptor related protein 10)
- STXBP5 (syntaxin binding protein 5)
- ACOX1 (acyl-CoA oxidase 1)
- NOTCH1 (notch receptor 1)
- STK10 (serine/threonine kinase 10)
- EPS15L1 (epidermal growth factor receptor pathway substrate 15 like 1)
- PUM2 (pumilio RNA binding family member 2)
- MSL1 (MSL complex subunit 1)
- SLC6A6 (solute carrier family 6 member 6)
- FBXL20 (F-box and leucine rich repeat protein 20)
- AHCTF1 (AT-hook containing transcription factor 1)
- ZNF746 (zinc finger protein 746)
- OSBPL2 (oxysterol binding protein like 2)
- ABTB1 (ankyrin repeat and BTB domain containing 1)
- TNFRSF10C (TNF receptor superfamily member 10c)
- ZNF646 (zinc finger protein 646)
- BOD1L1 (biorientation of chromosomes in cell division 1 like 1)
- TNFRSF10D (TNF receptor superfamily member 10d)
- DENND3 (DENN domain containing 3)
- TMEM43 (transmembrane protein 43)
- PHF20L1 (PHD finger protein 20 like 1)
- SEC14L1 (SEC14 like lipid binding 1)
- ITGAX (integrin subunit alpha X)
- TNFRSF10B (TNF receptor superfamily member 10b)
- VPS8 (VPS8 subunit of CORVET complex)
- DHX34 (DExH-box helicase 34)
- RALGAPA2 (Ral GTPase activating protein catalytic subunit alpha 2)
- UPF1 (UPF1 RNA helicase and ATPase)
- LMTK1 (lemur tail kinase 1)
- SUPT20H (SPT20 homolog, SAGA complex component)
- CASC3 (CASC3 exon junction complex subunit)
- MBD6 (methyl-CpG binding domain protein 6)
- ZDHHC18 (zDHHC palmitoyltransferase 18)
- CAMK2G (calcium/calmodulin dependent protein kinase II gamma)
- SLC25A44 (solute carrier family 25 member 44)
- NCOA1 (nuclear receptor coactivator 1)
- NUP98 (nucleoporin 98 and 96 precursor)
- IGF1R (insulin like growth factor 1 receptor)
- INKA2 (inka box actin regulator 2)
- KDM5B (lysine demethylase 5B)
- MAST3 (microtubule associated serine/threonine kinase 3)
- NIBAN1 (niban apoptosis regulator 1)
- LRCH4 (leucine rich repeats and calponin homology domain containing 4)
- FNIP1 (folliculin interacting protein 1)
- PREX1 (phosphatidylinositol-3,4,5-trisphosphate dependent Rac exchange factor 1)
- PTPRJ (protein tyrosine phosphatase receptor type J)
- DOCK5 (dedicator of cytokinesis 5)
- IDS (iduronate 2-sulfatase)
- PXN (paxillin)
- MYO1F (myosin IF)
- FGD3 (FYVE, RhoGEF and PH domain containing 3)
- PIK3CD (phosphatidylinositol-4,5-bisphosphate 3-kinase catalytic subunit delta)
- LRRC4 (leucine rich repeat containing 4)
- PACSIN2 (protein kinase C and casein kinase substrate in neurons 2)
- CASS4 (Cas scaffold protein family member 4)
- RAPGEFL1 (Rap guanine nucleotide exchange factor like 1)
- CNOT3 (CCR4-NOT transcription complex subunit 3)
- USP9X (ubiquitin specific peptidase 9 X-linked)
- TPR (translocated promoter region, nuclear basket protein)
- MAP2K4 (mitogen-activated protein kinase kinase 4)
- PTPRC (protein tyrosine phosphatase receptor type C)
- TBL1Y (transducin beta like 1 Y-linked)
- CANT1 (calcium activated nucleotidase 1)
- TRPM6 (transient receptor potential cation channel subfamily M member 6)
- XPO6 (exportin 6)
- STAT5B (signal transducer and activator of transcription 5B)
- STK40 (serine/threonine kinase 40)
- HDAC7 (histone deacetylase 7)
- IGF2R (insulin like growth factor 2 receptor)
- MAML1 (mastermind like transcriptional coactivator 1)
- SLC45A4 (solute carrier family 45 member 4)
- MAEA (macrophage erythroblast attacher, E3 ubiquitin ligase)
- CDC42SE1 (CDC42 small effector 1)
- KIAA0232 (KIAA0232)
- ACTN1 (actinin alpha 1)
- MARK2 (microtubule affinity regulating kinase 2)
- KPNA1 (karyopherin subunit alpha 1)
- REPS2 (RALBP1 associated Eps domain containing 2)
- ARAP3 (ArfGAP with RhoGAP domain, ankyrin repeat and PH domain 3)
- PLXNC1 (plexin C1)
- THOC5 (THO complex subunit 5)
- ERGIC1 (endoplasmic reticulum-golgi intermediate compartment 1)
- TECPR2 (tectonin beta-propeller repeat containing 2)
- SSH2 (slingshot protein phosphatase 2)
- CCDC125 (coiled-coil domain containing 125)
- TBL1X (transducin beta like 1 X-linked)

Set: PMC4580625-pone.0138726.s006.xlsx-Immune Molecular modules-IGF1R Mod IGF1R
Study: PMC4580625
